Organism: Homo sapiens
Source: DrugCentral

Targets (7):
- ADK (adenosine kinase): kinase
- ADORA1 (adenosine A1 receptor): pKi 5.13; gpcr
- ENPP1 (ectonucleotide pyrophosphatase/phosphodiesterase 1): enzyme
- IMPDH1 (inosine monophosphate dehydrogenase 1): inhibitor; mechanism of action; pIC50 6; enzyme
- IMPDH2 (inosine monophosphate dehydrogenase 2): inhibitor; pIC50 6; enzyme
- NT5C2 (5'-nucleotidase, cytosolic II): enzyme
- TOP1 (DNA topoisomerase I): pIC50 4.18; enzyme

Compound: ribavirin
